Organism: Homo sapiens
Source: miEAA, NPInter precursor

microRNAs (18):
hsa-mir-24-1, hsa-mir-451a, hsa-mir-122, hsa-mir-320a, hsa-mir-107, hsa-mir-150, hsa-mir-148b, hsa-mir-194-2, hsa-mir-99a, hsa-mir-210, hsa-mir-216b, hsa-mir-196a-2, hsa-mir-206, hsa-mir-222, hsa-mir-6838, hsa-mir-99b, hsa-mir-29c, hsa-mir-148a

microRNA set: h19
